Set: ZNF781 human tf ARCHS4 coexpression
Species: Homo sapiens
Database: Enrichr library ARCHS4 TFs Coexp
Set type: genes whose expression correlates most with the named gene across public RNA-seq samples
Resource: http://amp.pharm.mssm.edu/archs4

Genes (299):
ABCA17P AC002429.5 AC004980.9 AC008565.1 AC016549.1 AC080125.1 AC114812.9 AC244489.1 ACER1 ACKR2 ACTR10 AKAP9 AL365202.1 ALG11 ALMS1P1 AMER2 AMN1 ANAPC13 ANKDD1A ANKRD36C ANKRD46 ANKS1B AP006285.1 AP006285.2 AP3B2
APC ARHGAP21 ARHGEF33 ASB3 ASXL3 ATF7IP ATL1 ATPAF2 ATRX BAZ2B BBS4 BTBD8 BTF3L4 C17orf100 C6orf62 C9orf72 CALM2 CATIP CBR4 CBX5 CCDC38 CCDC83 CCDC90B CDH10 CEP95
CH17-472G23.1 CHD7 CHRM5 CLVS1 CNR1 COX7A2P1 CPT1C CRB1 CSRNP3 CSTPP1 CTA-963H5.5 CTD-2554C21.2 CTD-3138B18.4 DAAM1 DCX DOK6 DPYSL2 DYNAP EFCAB3 EFCAB6 EIF1B ELAVL4 ETFRF1 FAM110B FAM13C
FAM171B FNBP1L FOXG1 FRMPD3 FSD1L FXYD6 FZD3 GABARAPL2 GDAP1 GDAP2 GNG2 GNG4 GPBP1 GPRASP3 GRIA3 GRIA4 GRM7 GSTA4 GTF2IP11 GTF2IP7 GUSBP4 H2AB3 HDIP1 HEPN1 HTRA4
IGDCC4 INO80D INSL4 INSL6 ITGB8 JAKMIP2 JAM2 KBTBD6 KCTD6 KIAA0825 KIF21A KLHL7 KMT2E LDHAL6CP LINC02210 LINC02898 LLNLF-187D8.1 LRCH2 LRRC49 LRRC7 LRRC74BNL MAF MAGI2 MAP1B MAP2
MAP3K13 MARCHF6 MARCKS MARK1 MEF2C METTL6 MGAT4EP MKRN3 MLLT11 MMP16 MORF4L1 MRLN MRPS31P5 MS4A5 MYT1L NBEA NDUFA5P11 NFIB NOL4 NOL4L NPAP1 NPIPA8 NREP NUDT3 NXPH2
OR11A1 OR6E1P OTUD6A PABPC1P11 PAFAH1B3 PAK5 PCDHA13 PCDHB10 PDS5B PFN2 PGAP1 PJA1 PKD1L2 PLCXD2 POGZ PON2 POU5F2 PPP2R5E PTBP2 PTPRG PTPRO PURG PXYLP1 RAD52 RANBP17
RBM4B REDIC1 REEP1 RFTN2 RIMKLB RO60 ROBO2 RP1-76C18.1 RP11-1070A24.1 RP11-111F5.5 RP11-126O22.1 RP11-169L17.3 RP11-177B4.1 RP11-1G11.2 RP11-201O14.2 RP11-288E14.2 RP11-307A17.2 RP11-313J2.1 RP11-333E13.4 RP11-386G11.11 RP11-453N18.1 RP11-526D8.11 RP11-631M6.2 RP11-646I6.3 RP11-707M1.1
RP11-718B12.5 RP11-730B22.1 RP11-749H20.3 RP4-635E18.9 RPL17P19 RPL7P17 RPS4XP5 RPSAP51 RSPH14 RSPRY1 RUFY2 RUFY3 RUNX1T1 SBNO1 SCHIP1 SCN1A SEZ6L SIAH3 SKP1 SLC1A3 SLC22A25 SLC30A2 SLC35F1 SLC44A5 SLFN12L
SLIRP-OT1 SMU1 SNCAIP SNTG1 SORBS2 SOX11 SOX4 SOX6 SPMIP2 SRGAP1 SRGAP2B SRGAP2C SRGAP3 SRR SSBP2 ST8SIA2 STMN1 SYNPR TAS2R4 TBC1D24 TCF4 TEX35 THAP12P9 TIAM2 TLL2
TMEM105 TMEM116 TMOD2 TMPRSS11BNL TP53BP1 TRAPPC3L TRIM2 TTC3 TUBA1A VEZT VSTM2A WDR17 WDR48 WDR73 WSB1 XKR4 XKR5 XX-CR54.1 YPEL1 ZBTB43 ZC2HC1A ZNF177 ZNF184 ZNF253 ZNF260
ZNF271P ZNF286B ZNF292 ZNF415 ZNF429 ZNF471 ZNF518A ZNF518B ZNF534 ZNF536 ZNF540 ZNF548 ZNF559-ZNF177 ZNF566 ZNF570 ZNF585A ZNF606 ZNF613 ZNF667 ZNF677 ZNF737 ZNF780B ZNF793 ZNF91
